Gene list: PMC8519939-41525 2021 248 MOESM5 ESM.xlsx-KRAS LUNG BREAST UP V1 UP-Ensemble Gene ID
Species: Homo sapiens
Database: Enrichr library Rummagene signatures
Study: PMC8519939
Set type: gene sets mined from supplementary tables of open-access papers
Resource: https://rummagene.com/

Labelled up (146):
A2M, ADAM19, ADAM8, ADAMTS6, AKT2, AMELX, AMELY, ANGPTL4, ATG10, BIRC3, BMP6, CALB1, CCDC181, CCL20, CCR6, CD247, CD37, CDSN, CHRNA2, CLPS, CLSTN2, CMKLR1, CRCT1, CSF2, CSF3,
CTNNA2, CXCL1, CXCL2, CXCL3, CXCL5, CXCL6, DHRS9, DNAH9, DOCK4, ESM1, ETS1, FAM174B, FCRL2, FNDC8, G0S2, GABRA3, GFI1, GLRX, GPR4, GRP, GULP1, GYPC, HAS2, HBEGF, HOXD11,
HPN, HSD11B1, HSD17B2, ID2, IFNA1, IFNA10, IFNA13, IFNA14, IFNA16, IFNA17, IFNA2, IFNA21, IFNA4, IFNA5, IFNA6, IFNA7, IFNA8, IGFBP3, IL13RA2, IL1R2, IL23A, IL33R, INHBA, ISG20, ITGA2,
ITPKA, KCNC1, KCNC2, KCNJ14, KCNK15, KIAA1549L, KIF5A, KIF5C, KRT33A, LAT2, LDB3, LIF, MGLL, MKRN3, MMP1, MMP10, MMP9, MYH2, NALF2, NAV3, NDOR1, NELL2, NPPB, NR1H4, NRL,
OR2B6, OSBP2, OSGIN1, PDCD1LG2, PDE2A, POLM, PPBP, PRDM1, PRL, PRSS1, PRSS2, PRSS3, PRSS3P2, PTGS2, PTPRR, RBMXL2, RBP4, RELN, RETN, RNASE1, RPS4X, SCG5, SEMA3B, SH2D2A, SLC25A31,
SLCO4A1, SLCO5A1, SMPX, SNAP25, SNAP91, SPINK1, SPRY2, ST3GAL6, STC1, TAAR5, TAGLN3, TBX3, TERT, TFDP1, TFDP3, TNFAIP3, TNFSF15, TRAF1, TSPAN1, TTC22, ZNF639
